Organism: Homo sapiens
Source: ChEA3 tissue library, fibroblast
Content: genes co-expressed with the factor in samples of this tissue

Co-expressed genes (300):
U2AF2, BAG6, SENP3, ACIN1, PRRC2A, ATXN7L3, EIF4G1, GANAB, CCAR2, NACC1, CDC42BPB, SUPT5H, STRN4, CARM1, DLST, FBXL19, SYMPK, SMG5, UPF1, DDX23, CLUH, HIRA, UBTF, TAOK2, GNB1,
NEURL4, TRAF7, HNRNPL, PBX2, EEF2, PTPA, CALM3, ZNF512B, ADD1, LLGL1, SF1, HNRNPUL2-BSCL2, SCRIB, AP2B1, PSMD3, BLTP2, PLCG1, SNRNP70, UBA1, PRKCSH, MFN2, INTS1, ZC3H7B, MINK1, MED24,
HNRNPK, GRK2, PLCB3, RABL6, MTA1, BAHD1, MTA2, PTBP1, TMEM259, REXO1, CHTF8, WDR82, NELFB, CMTR1, GDI1, USP5, PIP4K2B, CLSTN1, GTF3C1, HNRNPUL1, SRRT, PACSIN2, CPSF7, DLG4, DGKZ,
MCM3AP, PPP6R1, GBF1, SCAF1, PRPF19, ILF3, PRPF8, EIF4H, AP2A1, SNRNP200, TNPO2, RAB35, KDM5C, RAD23B, EXOC7, CEP170B, APP, YWHAG, NOMO1, VAV2, INPPL1, ZBTB12, SMARCD1, NFE2L1, ATXN2L,
GNAS, GTF2H4, CLPTM1, GCN1, PEX5, YBX1, GPR107, DAG1, FKBP8, CHD4, ANAPC2, RGP1, PPP1R9B, APH1A, KHSRP, LONP1, MLLT1, PRKACA, GSK3A, AP3D1, MOGS, TAF15, ERF, DHX38, RNF40,
HDGF, TMEM63B, SND1, VARS1, FAM168B, CNOT3, DCAF15, ZNF598, SPINDOC, PES1, NOP9, SPTAN1, MAZ, MTOR, ERGIC1, ANXA6, ZBTB7B, TRIM28, SEC24C, SUPT6H, NUMA1, XPO7, EDC4, PHRF1, SEC61A1,
DGCR2, SF3A1, CIC, AKT1, HTT, PRR12, FSCN1, C15orf62, DDX39B, PI4KA, DHX37, SLC39A7, SBF1, SRRM2, UNC119B, SREBF2, QSOX2, LSM14B, SELENON, NSMF, LASP1, SLC4A2, ARHGEF11, GALNT2, MARK2,
ARF3, MPRIP, HNRNPM, RAB11FIP3, PIP5K1A, KIFC2, XPO6, ARFGAP1, ANKRD52, DBN1, OGDH, CSNK1G2, WDR6, AP2A2, RRBP1, SH3GLB2, USP19, RAPGEF1, HK1, UBE3C, ZMIZ2, SEC16A, LDB1, TMEM94, CTB-50L17.10,
PPP1R12C, KMT2B, ARHGDIA, INO80E, ZDHHC5, EVI5L, TRRAP, MGRN1, RAB5C, CLASRP, ATP2A2, RAVER1, MAST2, ATRN, SAFB, FLNA, CTNNA1, MYBBP1A, PRRC2B, PKN1, FZR1, DNM2, ISY1-RAB43, YAP1, BTBD2,
USP20, CAPN15, NDOR1, SCAP, ATN1, NLGN2, DNAJB2, TELO2, WIZ, HCFC1, GNAI2, USF2, FKBP10, PIK3R2, TFE3, MEGF8, RUSF1, MAPK8IP3, DHX9, POLR1A, FAM168A, GAK, ACTN4, FLII, PPP5C,
GTPBP1, POLR2A, ZSWIM8, AKAP8L, SF3A2, TMEM250, PPP3R1, TCF3, GNA11, WDTC1, ATP1A1, PCNX3, PELP1, GGA3, MAPKAPK2, GNB2, SIN3B, LRRC59, BRSK1, YKT6, LEMD2, RANGAP1, DYNLL2, FOXO4, ZNF664,
OCRL, GATAD2A, CASC3, RPTOR, DDB1, ZNF646, ABR, MAML1, TCF20, ARHGAP39, GIPC1, DVL1, ATAD3A, UBQLN1, NIBAN2, KLC2, AARS1, NOMO2, DCTN1, UBFD1, CPSF1, PIEZO1, KLF16, REPIN1, CDH24

Transcription factor: GLYR1 (glyoxylate reductase 1 homolog)
